microRNA set: positive regulation of protein localization to plasma membrane (GO:1903078)
Species: Mus musculus
Database: miEAA, GO Annotations indirect mature

microRNAs (112):
- mmu-miR-467f
- mmu-miR-129-5p
- mmu-miR-709
- mmu-miR-301b-3p
- mmu-miR-3473a
- mmu-miR-466l-5p
- mmu-miR-27a-3p
- mmu-miR-105
- mmu-miR-1843b-5p
- mmu-miR-466i-5p
- mmu-miR-1958
- mmu-miR-302b-3p
- mmu-miR-214-3p
- mmu-miR-106a-5p
- mmu-miR-204-5p
- mmu-miR-362-5p
- mmu-miR-425-5p
- mmu-miR-155-5p
- mmu-miR-3088-3p
- mmu-miR-592-5p
- mmu-miR-182-5p
- mmu-miR-882
- mmu-miR-873a-5p
- mmu-miR-26a-5p
- mmu-miR-466c-3p
- mmu-miR-3065-5p
- mmu-miR-669c-3p
- mmu-miR-144-3p
- mmu-let-7b-5p
- mmu-miR-804
- mmu-miR-677-5p
- mmu-miR-3108-5p
- mmu-miR-16-5p
- mmu-miR-881-3p
- mmu-miR-1971
- mmu-miR-297c-5p
- mmu-miR-20a-5p
- mmu-miR-340-5p
- mmu-miR-124-3p
- mmu-miR-3082-5p
- mmu-miR-1981-5p
- mmu-miR-7b-5p
- mmu-miR-295-3p
- mmu-miR-362-3p
- mmu-miR-669n
- mmu-miR-7023-3p
- mmu-miR-136-5p
- mmu-miR-1912-3p
- mmu-miR-29b-1-5p
- mmu-miR-34b-5p
- mmu-miR-433-3p
- mmu-miR-466q
- mmu-miR-5101
- mmu-miR-382-5p
- mmu-miR-297a-5p
- mmu-miR-5125
- mmu-miR-1894-3p
- mmu-miR-150-5p
- mmu-miR-759
- mmu-miR-139-5p
- mmu-miR-764-3p
- mmu-miR-185-5p
- mmu-miR-19b-3p
- mmu-miR-329-3p
- mmu-miR-669f-3p
- mmu-miR-495-3p
- mmu-miR-466i-3p
- mmu-miR-24-3p
- mmu-miR-223-3p
- mmu-miR-741-3p
- mmu-miR-7068-3p
- mmu-miR-466f-3p
- mmu-miR-291a-3p
- mmu-miR-294-3p
- mmu-miR-30a-5p
- mmu-miR-466k
- mmu-miR-34a-5p
- mmu-miR-181a-5p
- mmu-miR-466b-3p
- mmu-miR-9-5p
- mmu-miR-351-5p
- mmu-miR-466d-5p
- mmu-miR-376c-3p
- mmu-miR-466p-3p
- mmu-miR-5127
- mmu-miR-93-5p
- mmu-miR-15a-5p
- mmu-miR-298-5p
- mmu-miR-149-5p
- mmu-miR-342-5p
- mmu-miR-1195
- mmu-miR-125b-5p
- mmu-miR-30e-5p
- mmu-miR-541-5p
- mmu-miR-199a-3p
- mmu-miR-5135
- mmu-miR-758-3p
- mmu-miR-383-5p
- mmu-miR-302a-3p
- mmu-miR-3110-5p
- mmu-miR-539-5p
- mmu-miR-17-5p
- mmu-miR-101a-3p
- mmu-miR-665-3p
- mmu-miR-3089-5p
- mmu-miR-1192
- mmu-miR-297b-5p
- mmu-miR-30c-5p
- mmu-miR-19a-3p
- mmu-miR-7018-3p
- mmu-miR-302d-3p
- mmu-miR-296-3p
